Phenotype: homogentisic aciduria
Species: Mus musculus
Database: Mouse Genome Informatics, Mammalian Phenotype annotations of single-gene genotypes
Description: excretion of excessive amounts of homogentisic acid (an intermediate in the tyrosine degradation pathway) and its oxidized form (benzoquinoneacetate) in the urine, giving it an unusually dark color on prolonged exposure to air
Identifier: MP:0030619
Synonyms: increased urine homogentisic acid level
Parent terms: is a aciduria

Genes whose perturbation gives this phenotype (1):
- Hgd (homogentisate 1, 2-dioxygenase): Hgd<aku>/Hgd<aku> PMID:8188247; Hgd<tm1a(KOMP)Wtsi>/Hgd<tm1a(KOMP)Wtsi> PMID:31600782
